# ID2

Organism: Homo sapiens
Source: Enrichr library Enrichr Submissions TF-Gene Coocurrence
Set type: genes that most often occur with a transcription factor in gene lists submitted by users
Resource: http://amp.pharm.mssm.edu/Enrichr

Genes (299):
CIRBP, SLC2A1, SERPINE2, CD74, MGLL, TIMP2, MAFF, CTSB, KCTD12, CEBPB, TSC22D1, PNRC1, ARID5B, PRSS23, ARL4C, SERPINE1, IFITM3, PLPP3, PIK3R1, CYP1B1, S100A11, IGFBP3, DAB2, PFKFB3, RND3,
ENO1, LY6E, CTSH, CSRP2, TGM2, XBP1, THBS1, HSPA5, CADM1, LMNA, DLC1, PLAUR, PRDX1, SLC2A3, IFITM2, RHOB, PMAIP1, STMN1, CTSC, GAPDH, ETS1, SOCS2, CTSS, MARCKS, TOP2A,
PKN1, EMP1, JUN, KLF2, HES1, NFIL3, CXCR4, EPAS1, KRT18, G0S2, GLRX, VIM, AHNAK, NFKBIZ, GRN, ACTG1, HOOK2, DUSP5, NR4A1, FN1, CST3, HBEGF, FST, ODC1, TMSB10,
HERPUD1, LDHA, CCND2, APOE, VCAN, IGFBP4, MT2A, PLK2, DUSP1, LGALS1, IER2, CA2, GADD45G, SLC38A2, ETS2, LGALS3, ITM2C, BASP1, ABCA1, SOCS3, GADD45B, ENC1, CD9, NRP1, CEBPD,
IER3, SH3BGRL3, JUND, TCF4, KLF9, ZFP36L1, HSPH1, TINAGL1, IRS2, PRG2, NPC2, H1-2, TUBA4A, HSPB1, CCN1, TOB1, CD44, NR4A2, NDRG1, PPP1R15A, SGK1, TFRC, CCL2, PTGS2, BNIP3,
S100A10, COL1A1, TPM1, ID4, COTL1, CCN2, ADM, COLEC11, HMGCS1, SAT1, H1-0, FABP5, ANXA1, GBP2, GDF15, MRPS7, ATP1B1, HSP90AB1, CTSD, STAT1, GSN, PCDHB16, ID1, ALCAM, MCL1,
ID3, SERPINB8, SPP1, EEF1A1, CCND1, CXXC5, NFKBIA, PRNP, TAGLN2, PSAT1, BHLHE40, MRPS12, CKS2, MGST1, F3, LGALS3BP, HSP90B1, PLIN2, CSRNP1, DUSP4, TRAF3, KLF4, ITM2B, S100A6, BTG1,
C3, SLC7A5, DBI, CCL5, TUBB, FTH1, SMIM29, BTG2, JUNB, TNFAIP3, GLUL, TIMP3, SELENOP, IER5, GJA1, ZFP36L2, MYC, BAMBI, CKB, PMP22, NREP, IGFBP7, ZFP36, HMOX1, HSP90AA1,
DDR2, TGFBI, RRM2, PMEPA1, PSAP, TUBA1B, EGR2, HOOK1, TUBB2A, BCL6, EGR1, CLU, CDKN1A, KLF6, MAF, TRIB1, HSPA8, FOSB, KLF10, SDC4, B2M, MAFB, RAB31, PLAC8, UBC,
CXCL10, ADAMTS1, IRF1, RGS2, PKM, CLIC4, TUBA1A, VEGFA, SPRY2, PHLDA1, HMGB2, MARCKSL1, PIM1, SULF2, GPX3, ANXA5, LMO4, CXCL12, AURKB, ANXA2, LRIG1, PXDN, INSIG1, DHRS3, CAV1,
HIF1A, ALDH1A1, ERRFI1, CD24, MLF2, ACTB, HSPA1A, CITED2, DUSP6, FOSL2, CSTB, CRIP1, GADD45A, LITAF, EZR, FOS, TIPARP, EMP3, H2AZ1, CTDSP2, NUPR1, DPYSL2, SQSTM1, TSC22D3, ICAM1,
SMAD7, F2R, HTRA1, PTP4A3, ARRDC3, DNPEP, TXNIP, ATF3, SPARC, APP, IFITM1, SRGN, SOX9, IGFBP2, CD63, SERPINF1, IGFBP5, TIMP1, S100A4, DDIT4, MEF2C, SOX4, ALDOA, NCOA3
